Transcription factor: mef-2 (MEF2 transcription factor homolog)
Organism: Caenorhabditis elegans
Source: TFLink, small- and large-scale evidence

Targets (868):
aakb-2 aakg-4 aakg-5 abcf-2 acin-1 aco-2 acs-16 acs-19 acs-2 act-1 act-2 act-3 act-4 acy-1 adah-1 agl-1 agt-2 agxt-1 aha-1 ahcy-1 aip-1 aipl-1 akap-1 akap-17A akt-2
aldo-1 alg-1 alg-5 algn-5 alh-6 alh-9 ani-1 ant-1.1 apb-1 apg-1 aps-1 aqp-2 arp-11 arrd-18 asb-2 asg-2 ash-2 asic-2 atad-3 atf-6 atfs-1 atg-16.1 atg-16.2 atg-9 atg9
athp-1 atp-1 atp-2 atp-3 attf-2 attf-3 atx-2 bath-36 bath-42 bcat-1 bckd-1A bcl-11 bet-2 bir-2 bli-6 brc-1 btbd-10 cab-1 cah-4 calm-1 calu-1 cap-1 cap-2 cbp-1 ccar-1
ccch-1 cct-1 cct-6 cct-7 cct-8 cdc-48.1 cdc-6 cdk-4 cdk-5 cdk-7 cebp-1 cec-5 ceclc-5 ced-5 ced-9 ceh-20 ceh-38 ceh-39 cel-1 cept-2 cey-1 chaf-2 chd-7 chk-1 chmp-7
cic-1 cJTB-like cla-1 clec-115 clh-5 clic-1 clpp-1 clsp-1 clu-1 cmk-1 cnb-1 cnk-1 cnnm-2 cogc-3 coh-1 col-2 col-38 copa-1 copz-1 cox-14 cox-4 cox-5A cox-5B cox-6B cpf-2
cpg-9 cpna-5 cpsf-1 cpt-2 crh-2 crt-1 ctf-4 cts-1 cua-1 cyb-1 cyc-1 cyc-2.1 cye-1 cyk-3 cyn-3 cyn-4 cyn-7 cysl-3 czw-1 dad-1 daf-16 daf-19 daf-3 daf-31 dbt-1
dcp-66 ddo-2 ddp-1 ddx-17 dhs-2 dhs-25 dhs-8 din-1 dip-2 dlc-1 dld-1 dlk-1 dmd-6 dna-2 dnc-1 dnj-1 dnj-11 dnj-13 dnj-14 dnj-19 dnj-20 dnj-22 dnj-23 dnj-28 dnj-9
dnsn-1 dpm-3 dpy-23 dpy-30 drap-1 drr-2 dus-2 ears-2 eas-1 eat-16 eat-6 ech-2 ech-5 eef-1A.1 eef-1B.1 eef-1B.2 eef-1G eef-2 eel-1 efl-1 egg-5 egl-21 egl-30 ego-2 eif-1
eif-2beta eif-2Bgamma eif-3.B eif-3.C eif-3.J ekl-4 ekl-5 emb-1 enpl-1 ent-2 eor-2 epc-1 epg-6 epg-7 epn-1 ergi-3 erh-1 ets-6 exos-2 fahd-1 fars-1 fau-1 fbxa-222 fbxa-90 fbxb-58
fbxb-85 fbxl-1 fcho-1 fib-1 fipr-17 fkb-1 fkb-6 flcn-1 frg-1 fubl-2 fust-1 gasr-8 gbas-1 gbb-2 gbf-1 gcn-2 gcy-33 gex-3 gfi-2 gfi-3 glb-18 glit-1 gln-3 glo-4 glr-6
gly-9 gmeb-1 gmn-1 gmps-1 gob-1 gpa-7 gpap-1 gpb-2 gpc-2 gpd-2 grk-1 grk-2 gsa-1 gst-27 gst-43 gstk-2 gtsf-1 gyg-1 hach-1 haf-3 hat-1 hda-6 hel-1 hex-3 hif-1
hil-7 hint-3 his-1 his-24 his-3 his-72 hlh-1 hlh-30 hmg-1.2 hmgs-1 hpo-9 hpr-17 hrpa-1 hrpf-1 hrpf-2 hrpk-1 hrpr-1 hrpu-2 hsp-1 hsp-110 hsp-12.6 hsp-3 hsp-6 hsp-60 hsp-90
hsr-9 hst-2 htz-1 hyls-1 icd-1 icd-2 ida-1 ife-3 ifet-1 iff-2 ift-43 ify-1 ikb-1 ikke-1 ile-2 ilkp-1 ima-2 imb-3 immp-1 immt-1 imp-2 ins-39 ints-1 ints-4 ints-8
ipgm-1 ipla-2 ipla-6 jmjd-1.2 jmjd-4 jph-1 jtr-1 jun-1 kbp-4 kel-3 kin-1 klc-1 klp-11 knl-2 knl-3 lact-3 larp-1 larp-5 lbp-2 ldh-1 ldp-1 lem-4 let-504 let-607 let-70
lgc-30 lgg-1 lgg-2 lig-4 lin-1 lin-13 lin-15B lin-28 lin-35 lin-36 lin-38 lin-40 lin-53 lin-54 lin-59 lin-66 lin-9 lis-1 lit-1 lpd-7 lpd-9 lsm-7 maa-1 madf-9 mafr-1
mai-1 mai-2 mak-1 malt-1 mans-3 maph-1.1 marb-1 mars-1 mask-1 mcd-1 mcrs-1 mdh-1 mdh-2 mdl-1 mdt-1.2 mdt-18 mdt-19 mdt-22 mdt-26 mdt-6 mef-2 mek-1 mek-5 mekk-3 mel-26
mep-1 mes-2 met-1 metl-1 metl-2 mev-1 mex-1 mib-1 mics-1 mif-3 mif-4 mig-38 mig-5 misc-1 mlc-1 mnk mnk-1 mob-3 mog-4 mppb-1 mpz-5 mrck-1 mrg-1 mrp-2 mrpl-12
mrpl-15 mrpl-17 mrpl-23 mrpl-28 mrpl-37 mrpl-49 mrpl-55 mrps-17 mrps-21 mrps-28 mrps-31 mrps-7 mtcu-2 mtm-3 mup-2 mut-15 myrf-1 nac-3 nap-1 nape-1 natc-1 nath-10 nbet-1 ncs-3 ndc-80
ndk-1 nduf-2.2 nduf-7 ndx-6 nefr-1 nep-26 nfya-1 nfyc-1 nhl-2 nhr-105 nhr-142 nhr-212 nhr-255 nhr-3 nhr-32 nhr-40 nhr-47 nhr-48 nhr-49 nhr-87 nhx-4 nipi-3 nkb-3 nmad-1 nmat-2
nog-1 nol-10 nol-56 nol-58 npp-1 npp-10 npp-13 npp-14 npp-18 npp-19 npp-3 npp-6 npp-7 npr-23 nra-2 nrde-2 nrde-4 nspc-17 nsun-5 ntl-11 ntl-2.1 nuaf-1 nucb-1 num-1 nuo-1
nurf-1 ocrl-1 oga-1 ogt-1 orc-5 osm-11 ost-1 otub-2 pab-1 pabp-2 pafo-1 paqr-1 par-1 par-2 par-5 pash-1 patr-1 pbrm-1 pcaf-1 pcf-11 pck-1 pck-2 pcn-1 pcrg-1 pde-12
pde-4 pde-6 pdhk-2 pdi-2 pdi-3 pdi-6 perm-3 pfd-1 pfd-4 pfs-2 pgph-3 phb-1 phm-2 pig-1 pigb-1 pigm-1 piit-1 pinn-1 pix-1 plrg-1 pmk-2 pola-1 pole-4 polh-1 ppfr-1
ppk-3 ppm-1.A ppm-2 pqn-21 pqn-39 pqn-41 pqn-51 pqn-59 pqn-71 pqn-87 praf-3 prp-19 prp-8 prx-3 ptr-24 ptrn-1 puf-9 pyc-1 rab-1 rab-11.1 rab-14 rab-18 rab-3 rab-5 rab-7
rabx-5 rack-1 rad-51 ran-3 ran-5 rbc-1 rbc-2 rbd-1 rbf-1 rbg-3 rbm-25 rbm-39 rbm-5 rbm-7 rbr-2 rcor-1 rde-10 rde-4 reps-1 rfc-2 rfc-4 rgef-1 rgs-1 rgs-6 rheb-1
ric-19 ric-3 rmd-2 rme-1 rme-4 rnf-1 rnp-6 rocf-1 rom-4 romo-1 rpa-2 rpb-11 rpb-7 rpl-11.2 rpl-12 rpl-13 rpl-15 rpl-18A rpl-22 rpl-23 rpl-23A.2 rpl-24 rpl-28 rpl-29 rpl-3
rpl-30 rpl-31 rpl-32 rpl-35 rpl-36 rpl-36A rpl-37A rpl-38 rpl-39 rpl-41.2 rpl-5 rpl-7 rpl-7A rpl-9 rpn-11 rpn-3 rpn-5 rpn-9 rps-10 rps-12 rps-14 rps-15 rps-15A rps-19 rps-20
rps-23 rps-24 rps-26 rps-27 rps-27A rps-28 rps-29 rps-3A rps-4 rps-6 rpsa-1 rpt-1 rpt-2 rpt-4 rpt-6 rskn-1 rsl-24D1 rsp-1 rsp-2 rsp-3 rsp-5 rsp-6 rsp-7 rsr-1 rund-1
ruvb-2 sams-3 sars-2 sas-4 sas-5 sbt-1 scc-1 scc-2 sco-1 scpl-3 scyl-1 sdha-1 sdhd-1 sec-15 sec-16A.2 sec-22 sec-24.1 sec-3 sec-61.B sec-61.G seip-1 sep-1 serp-1.1 set-16 set-21
set-26 set-4 sftb-1 sgt-1 simr-1 sir-2.2 ska-1 ska-3 sld-2 slrp-1 sma-9 smc-3 smc-5 smg-8 smgl-2 smr-1 sms-2 smu-1 snap-1 snb-1 snr-1 snr-3 snr-4 snr-6 snrp-40.1
snt-2 snt-4 snx-13 sop-2 sor-3 spas-1 spc-1 spcs-2 spd-2 spd-5 spe-48 spk-1 spr-1 spr-2 spt-16 sqd-1 srbc-5 sre-23 srh-16 srh-2 sri-5 srpa-68 srr-10 stam-1 stau-1
sti-1 stn-1 strm-1 sucl-1 suco-1 supr-1 swp-1 swsn-6 syd-2 syf-2 sym-3 syx-5 taf-11.3 taf-12 taf-4 tag-124 tag-280 tag-281 tag-340 tasp-1 tatn-1 tba-2 tbc-1 tbc-14 tcab-1
tent-5 thoc-3 thoc-5 thoc-7 tim-1 timm-23 tin-9.1 tipn-1 tmed-10 tmem-107 tomm-20 top-2 tos-1 tram-1 trap-2 trap-3 tre-1 trm-2A try-3 tsn-1 ttc-37 ttc-7 ttr-16 ttr-17 tub-2
twf-2 twk-43 txdc-9 ubc-25 ubc-3 ubc-7 ubq-1 ubq-2 ubql-1 ubxn-1 ubxn-2 ubxn-3 ucr-2.1 ucr-2.2 ufbp-1 ufd-2 ufd-3 uggt-1 unc-108 unc-11 unc-115 unc-16 unc-23 unc-33 unc-36
unc-37 unc-40 unc-45 unc-70 unc-76 unc-85 unk-1 uri-1 urm-1 usp-3 usp-39 vbh-1 vdac-1 vha-12 vha-15 vha-8 vha-9 vhp-1 vig-1 vpr-1 vps-24 vps-25 vps-32.1 vps-36 vps-37
vps-4 vps-51 vps-60 wapl-1 wee-1.3 wip-1 wve-1 wwp-1 xbp-1 xbx-6 zfp-1 zfp-3 zhit-1 zig-7 zip-2 zip-4 zipt-9 ztf-7
